# Efavirenz central nervous system toxicity

Organism: Homo sapiens
Source: Rat Genome Database disease ontology annotations
Evidence codes: IAGP association of genotype and phenotype

This disease is a side effect of highly active antiretroviral therapy (HAART) for acquired immunodeficiency syndrome (AIDS). Efavirenz is a non-nucleoside reverse transcriptase inhibitor that may cause CNS side effects, including dizziness, insomnia, impaired concentration, somnolence, and abnormal dreams.

Genes annotated directly (1):
- CYP2B6 (cytochrome P450 family 2 subfamily B member 6): IAGP from ClinVar; IAGP from ClinVar PMID:15622315; IAGP from ClinVar PMID:25741868 | susceptibility, IAGP from OMIM

Identifier: DOID:9001273
Synonyms: CYP2B6-RELATED DISORDER
Parent terms: is a inherited metabolic disorder; is a Drug-Related Side Effects and Adverse Reactions
